Animal_cap
Homo sapiens, Enrichr library Jensen TISSUES

Set type: genes or proteins expressed in a tissue or cell type
Resource: http://tissues.jensenlab.org/

Genes (31):
BMP2 BMP4 CDC42EP2 CHRD CTNNB1 EGR2 EN2 FGF2 FOXH1 FOXR1 FRY FST HOMEZ HOXB9 HOXD1 KIF2B LDB1 LDB2 NOG NSRP1 OTX2 PRDM13 SMAD2 SNAI2 TBX6
TGFB1 WBP11 ZIC1 ZIC2 ZIC5 ZSWIM5
